Anthopleura fuscoviridis: curated Gene Ontology annotations
Source: UniProt-GOA
Evidence codes: ISS sequence or structural similarity

extracellular region (cellular component, GO:0005576)
- P10453 (Delta-actitoxin-Afv1a): located in, ISS

nematocyst (cellular component, GO:0042151)
- P10453: located in, ISS
